Organism: Rattus norvegicus
Source: Gene Ontology annotations
Aspect: biological process
Evidence codes: ISO sequence orthology

Genes annotated directly (1):
- Wdr72 (WD repeat domain 72): acts upstream of or within, ISO

GO term: endocytosed protein transport to vacuole
The directed movement of proteins imported into a cell by endocytosis to the vacuole.
Identifier: GO:0007038
Synonyms: delivery of endocytosed proteins to the vacuole
Parent terms: is a intracellular protein transport; is a vacuolar transport
